Relations of Homo sapiens ADCY7 in curated interaction databases, through Pathway Commons

ADCY7 interacts with BUD31 (IntAct/BioGRID) [PMID 21988832]; H2BC9 (IntAct/BioGRID) [PMID 30021884]; HNF4A (BIND) [PMID 14988562]; PIGH (BioGRID) [PMID 33961781]; PLSCR1 (BioGRID) [PMID 21988832]; PRKCD (HPRD) [PMID 12454008]; TOP3B (BioGRID) [PMID 35748872]; VAPB (BioGRID) [PMID 33961781]; XRCC6 (IntAct/BioGRID) [PMID 21988832]; ZDHHC12 (BioGRID) [PMID 33961781].